Abnormality of the cerebral cortex
Homo sapiens, DisGeNET, all sources

UMLS: C4025701
Class: Anatomical Abnormality

Score 0.1 to 0.3 (11):
ATP2B3 DYRK1A MT-TT NDUFB8 NDUFS2 SURF1 SCO2 NDUFAF3 SEPSECS ROGDI BORCS5
